negative regulation of interleukin-4 production (GO:0032713)
Homo sapiens, miEAA, GO Annotations indirect mature

microRNAs (32):
hsa-miR-449a, hsa-miR-210-3p, hsa-miR-29c-3p, hsa-miR-29a-3p, hsa-miR-7845-5p, hsa-miR-31-5p, hsa-miR-34a-5p, hsa-miR-601, hsa-miR-5692a, hsa-miR-29b-3p, hsa-miR-21-5p, hsa-miR-183-5p, hsa-miR-423-3p, hsa-miR-34c-3p, hsa-miR-3130-5p, hsa-miR-4482-5p, hsa-miR-500b-3p, hsa-miR-193b-3p, hsa-miR-4645-3p, hsa-miR-633, hsa-miR-211-5p, hsa-miR-96-5p, hsa-miR-135a-3p, hsa-miR-6871-3p, hsa-miR-200c-3p,
hsa-miR-218-5p, hsa-miR-142-3p, hsa-miR-335-5p, hsa-miR-4764-3p, hsa-miR-585-5p, hsa-miR-5682, hsa-miR-452-5p
